Satb1 (special AT-rich sequence binding protein 1) (part 3 of 4)
Mus musculus, TFLink, small- and large-scale evidence

Targets, continued:
Mrpl43, Mrpl44, Mrpl45, Mrpl46, Mrpl48, Mrpl49, Mrpl50, Mrpl51, Mrpl52, Mrpl53, Mrpl54, Mrpl55, Mrpl58, Mrpl9, Mrps10, Mrps11, Mrps12, Mrps14, Mrps15, Mrps16, Mrps17, Mrps18a, Mrps18b, Mrps18c, Mrps2,
Mrps21, Mrps22, Mrps23, Mrps24, Mrps25, Mrps26, Mrps27, Mrps30, Mrps31, Mrps33, Mrps34, Mrps35, Mrps5, Mrps6, Mrps7, Mrps9, Mrrf, Mrs2, Mrtfa, Mrtfb, Mrto4, Ms4a13, Ms4a14, Ms4a19, Ms4a4a,
Ms4a4b, Ms4a4c, Ms4a6b, Ms4a6c, Ms4a6d, Msantd2, Msgn1, Msh2, Msh3, Msh4, Msh5, Msh6, Msi2, Msl1, Msl2, Msl3, Msl3l2, Msmo1, Msrb1, Msrb2, Mst1r, Msto1, Msx3, Mt1, Mta2,
Mta3, Mtap, Mtarc2, Mtbp, Mtch1, Mtch2, Mtcp1, Mtdh, Mterf1a, Mterf1b, Mterf2, Mterf3, Mterf4, Mtf1, Mtf2, Mtfmt, Mtfp1, Mtfr1, Mtfr1l, Mtfr2, Mtg1, Mtg2, Mthfd1, Mthfd1l, Mthfd2,
Mthfd2l, Mthfr, Mthfs, Mthfsd, Mthfsl, Mtif2, Mtif3, Mtln, Mtmr1, Mtmr10, Mtmr11, Mtmr12, Mtmr14, Mtmr2, Mtmr3, Mtmr4, Mtmr6, Mtmr9, Mtnap1, Mto1, Mtor, Mtpap, Mtpn, Mtr, Mtres1,
Mtrex, Mtrf1, Mtrf1l, Mtrr, Mtss1, Mtss2, Mttp, Mtx1, Mtx2, Mtx3, Muc1, Mul1, Mus81, Mutyh, Mvb12a, Mvb12b, Mvd, Mvk, Mx1, Mx2, Mxd1, Mxd3, Mxd4, Mxi1, Mxra7,
Myadml2, Myb, Mybbp1a, Mybl2, Myc, Mycbp, Mycbp2, Mycl, Mycn, Myd88, Mydgf, Myef2, Myg1, Myh10, Myh9, Myl1, Myl10, Myl12a, Myl12b, Myl4, Myl6, Myl6b, Mylip, Mynn, Myo10,
Myo18a, Myo19, Myo1b, Myo1c, Myo1e, Myo1f, Myo1g, Myo1h, Myo5a, Myo5b, Myo6, Myo7a, Myo9a, Myo9b, Myof, Myoz1, Mypop, Myrf, Mysm1, Myzap, Mzf1, Mzt1, Mzt2, N4bp1, N4bp2,
N4bp2l1, N4bp2l2, N4bp3, Naa10, Naa12, Naa15, Naa16, Naa20, Naa25, Naa30, Naa35, Naa38, Naa40, Naa50, Naa60, Naa80, Naaa, Nab1, Nab2, Nabp1, Nabp2, Naca, Nacad, Nacc1, Nadk,
Nadk2, Nadsyn1, Nae1, Naf1, Naga, Nagk, Naglu, Nagpa, Naif1, Naip2, Naip5, Naip6, Nampt, Nanog, Nanos1, Nanos3, Nanp, Nans, Nap1l1, Nap1l3, Nap1l4, Napa, Napepld, Napg, Napsa,
Narf, Nars1, Nars2, Nasp, Nat10, Nat2, Nat8f1, Nat8f4, Nat9, Natd1, Nav2, Nav3, Naxd, Naxe, Nbas, Nbdy, Nbeal1, Nbeal2, Nbn, Nbr1, Ncald, Ncam2, Ncapd2, Ncapg, Ncapg2,
Ncaph, Ncaph2, Ncbp1, Ncbp2, Ncbp2as2, Ncbp3, Ncdn, Nceh1, Ncf1, Ncf2, Ncf4, Nck1, Nck2, Nckap1, Nckap1l, Nckap5l, Nckipsd, Ncln, Ncoa1, Ncoa2, Ncoa4, Ncoa5, Ncoa6, Ncoa7, Ncor2,
Ncs1, Ncstn, Ndc1, Ndc80, Nde1, Ndel1, Ndfip1, Ndfip2, Ndor1, Ndrg1, Ndrg2, Ndrg3, Ndst1, Ndufa1, Ndufa10, Ndufa11, Ndufa12, Ndufa13, Ndufa2, Ndufa3, Ndufa5, Ndufa6, Ndufa7, Ndufa8, Ndufa9,
Ndufab1, Ndufaf1, Ndufaf2, Ndufaf3, Ndufaf4, Ndufaf5, Ndufaf6, Ndufaf7, Ndufaf8, Ndufb10, Ndufb11, Ndufb2, Ndufb3, Ndufb4, Ndufb5, Ndufb6, Ndufb7, Ndufb8, Ndufb9, Ndufc1, Ndufc2, Ndufs1, Ndufs2, Ndufs3, Ndufs4,
Ndufs5, Ndufs6, Ndufs7, Ndufs8, Ndufv1, Ndufv2, Ndufv3, Neb, Nebl, Necab2, Necab3, Necap1, Necap2, Nectin1, Nectin2, Nectin3, Nedd1, Nedd4, Nedd4l, Nedd8, Nedd9, Neil1, Neil2, Neil3, Nek1,
Nek11, Nek2, Nek3, Nek4, Nek6, Nek7, Nek8, Nek9, Nelfa, Nelfb, Nelfcd, Nelfe, Nemf, Nemp1, Nemp2, Nes, Net1, Neu1, Neu3, Neurl1a, Neurl1b, Neurl2, Neurl3, Neurl4, Neurod4,
Nexn, Nf1, Nf2, Nfam1, Nfat5, Nfatc2, Nfatc2ip, Nfatc3, Nfatc4, Nfe2l1, Nfe2l2, Nfia, Nfib, Nfic, Nfil3, Nfix, Nfkb1, Nfkb2, Nfkbia, Nfkbib, Nfkbid, Nfkbie, Nfkbil1, Nfkbiz, Nfrkb,
Nfs1, Nfu1, Nfx1, Nfxl1, Nfya, Nfyb, Nfyc, Ngdn, Ngly1, Ngrn, Nherf1, Nhlrc1, Nhlrc2, Nhlrc3, Nhp2, Nhsl1, Niban2, Niban3, Nicn1, Nif3l1, Nifk, Nim1k, Nin, Ninj1, Ninj2,
Ninl, Nip7, Nipa2, Nipal1, Nipal3, Nipbl, Nipsnap1, Nipsnap2, Nipsnap3b, Nisch, Nit1, Nit2, Nkap, Nkapd1, Nkd1, Nkd2, Nkiras1, Nkiras2, Nkrf, Nktr, Nkx1-2, Nle1, Nlgn2, Nlk, Nln,
Nlrc3, Nlrc4, Nlrp10, Nlrp1a, Nlrp1b, Nlrp3, Nlrx1, Nmbr, Nmd3, Nme1, Nme2, Nme3, Nme4, Nme5, Nme6, Nme7, Nmi, Nmnat1, Nmnat3, Nmral1, Nmrk1, Nmt1, Nmt2, Nmur1, Nnt,
Noa1, Noazfp, Nob1, Noc2l, Noc3l, Noc4l, Noct, Nod1, Nod2, Nog, Nol10, Nol11, Nol12, Nol3, Nol4l, Nol6, Nol7, Nol8, Nol9, Nolc1, Nom1, Nomo1, Nono, Nop10, Nop14,
Nop16, Nop2, Nop53, Nop56, Nop58, Nopchap1, Nos1ap, Nosip, Notch1, Notum, Nova1, Nox1, Noxo1, Npas2, Npat, Npc1, Npc2, Npcd, Npdc1, Npepl1, Npepps, Npff, Nphp1, Nphp3, Nphp4,
Npl, Nploc4, Npm1, Npm3, Npr1, Nprl2, Nprl3, Nptn, Nptx1, Nptxr, Nqo1, Nqo2, Nr0b2, Nr1d2, Nr1h2, Nr1h3, Nr2c1, Nr2c2, Nr2c2ap, Nr2e1, Nr2f1, Nr2f2, Nr2f6, Nr3c2, Nr4a1,
Nr4a2, Nr4a3, Nr6a1, Nrap, Nrarp, Nras, Nrbf2, Nrbp1, Nrdc, Nrde2, Nrep, Nrf1, Nrg4, Nrgn, Nrip1, Nrm, Nrn1, Nrp1, Nrros, Nrtn, Nrxn2, Nsa2, Nsd2, Nsd3, Nsdhl,
Nsf, Nsfl1c, Nsg1, Nsg2, Nsl1, Nsmaf, Nsmce1, Nsmce2, Nsmce3, Nsmce4a, Nsmf, Nsrp1, Nsun2, Nsun3, Nsun4, Nsun5, Nsun6, Nt5c, Nt5c1a, Nt5c2, Nt5c3, Nt5c3b, Nt5dc1, Nt5dc3, Nt5m,
Ntan1, Ntaq1, Nthl1, Ntmt1, Ntn1, Ntng1, Ntng2, Ntrk1, Ntrk3, Nuak1, Nuak2, Nub1, Nubp1, Nubp2, Nubpl, Nucb1, Nucb2, Nucks1, Nucleolin, Nudc, Nudcd1, Nudcd3, Nudt1, Nudt13, Nudt14,
Nudt16, Nudt16l1, Nudt17, Nudt18, Nudt19, Nudt2, Nudt21, Nudt22, Nudt3, Nudt4, Nudt5, Nudt6, Nudt7, Nudt8, Nudt9, Nuf2, Nufip1, Nufip2, Nuggc, Numb, Nup107, Nup133, Nup153, Nup155, Nup188,
Nup205, Nup210, Nup214, Nup35, Nup37, Nup42, Nup43, Nup50, Nup54, Nup58, Nup85, Nup88, Nup93, Nupr2, Nus1, Nusap1, Nutf2, Nutm1, Nvl, Nwd1, Nxf1, Nxn, Nxnl2, Nxpe3, Nxpe5,
Nxt1, Nxt2, Nyap1, Oacyl, Oaf, Oard1, Oas1b, Oas1c, Oasl2, Oat, Oaz1, Oaz2, Obi1, Ocel1, Ociad1, Ocm, Ocrl, Ocstamp, Odad1, Odad3, Odad4, Odc1, Odf2, Odf2l, Odr4,
Ofcc1, Ofd1, Oga, Ogdh, Ogdhl, Ogfod1, Ogfod2, Ogfr, Ogfrl1, Ogg1, Ogt, Oip5, Ola1, Olfml2a, Olfml2b, Olfml3, Olig3, Oma1, Onecut3, Oosp1, Opa1, Opa3, Opn1sw, Opn3, Oprd1,
Optn, Or10aa1, Or10aa3, Or10g1, Or10g1b, Or10q12, Or10w1, Or12j3, Or12k5, Or13a18, Or13a28, Or13c3, Or1s2, Or2t44, Or2t47, Or2v2, Or2y11, Or2y6, Or4a70, Or4a74, Or4a79, Or4c10b, Or4c3, Or4k1, Or4m1,
Or4x11, Or51ai2, Or51h5, Or51v14, Or52b4i, Or5a3, Or5af2, Or5b101, Or5b107, Or5h18, Or5w15, Or6c2b, Or6c3, Or6e1, Or8u8, Orai1, Orai2, Orai3, Orc1, Orc2, Orc3, Orc4, Orc5, Orc6, Ormdl1,
Ormdl2, Ormdl3, Os9, Osbp, Osbpl11, Osbpl1a, Osbpl2, Osbpl3, Osbpl5, Osbpl6, Osbpl7, Osbpl8, Osbpl9, Oscar, Oscp1, Oser1, Osgep, Osgepl1, Osgin1, Osgin2, Osm, Osmr, Ost4, Ostc, Ostf1,
Ostm1, Otos, Otub1, Otub2, Otud3, Otud4, Otud5, Otud6b, Otud7a, Otud7b, Otulin, Otx1, Ovca2, Ovol1, Oxa1l, Oxct1, Oxld1, Oxnad1, Oxr1, Oxsm, Oxsr1, P2rx1, P2rx3, P2rx4, P2rx7,
P2ry10, P2ry10b, P2ry13, P2ry14, P3h1, P3h3, P3h4, P3r3urf, P4ha1, P4ha2, P4hb, Pa2g4, Pabir1, Pabir2, Pabpc1, Pabpc1l, Pabpc4, Pabpn1, Pacc1, Pacrg, Pacrgl, Pacs1, Pacs2, Pacsin1, Pacsin2,
Padi2, Padi4, Paf1, Pafah1b1, Pafah1b2, Pafah1b3, Pafah2, Pag1, Pagr1a, Pagr1b, Paics, Paip1, Paip2, Paip2b, Pak1, Pak1ip1, Pak4, Pak6, Pakap, Palb2, Palld, Palm, Palm3, Pals1, Pals2,
Pam, Pam16, Pan2, Pan3, Pank1, Pank2, Pank3, Pank4, Panx1, Paox, Papln, Papola, Papolg, Papss1, Papss2, Paqr3, Paqr4, Paqr6, Paqr7, Paqr8, Pard3, Pard6a, Pard6b, Pard6g, Parg,
Park7, Parl, Parn, Parp10, Parp11, Parp12, Parp14, Parp2, Parp3, Parp4, Parp6, Parp8, Parp9, Parpbp, Pars2, Parvg, Pask, Pate10, Pate2, Patj, Patl1, Patl2, Patz1, Pax5, Pax6,
Pax8, Paxbp1, Paxip1, Paxx, Pbdc1, Pbk, Pbld1, Pbld2, Pbrm1, Pbx1, Pbx2, Pbx3, Pbx4, Pbxip1, Pcbd2, Pcbp1, Pcbp2, Pcbp3, Pcbp4, Pcca, Pccb, Pcdh15, Pcdh7, Pcdh8, Pcdhb11,
Pcdhb12, Pcdhb14, Pcdhb16, Pcdhb21, Pcdhb3, Pcdhb5, Pcdhb7, Pcdhb9, Pcdhga1, Pcdhga11, Pcdhga6, Pcdhgb5, Pcdhgb6, Pcdhgb7, Pcdhgc3, Pcdhgc4, Pced1a, Pced1b, Pcf11, Pcgf1, Pcgf3, Pcgf5, Pcgf6, Pcid2, Pcif1,
Pck2, Pclaf, Pcm1, Pcmt1, Pcmtd1, Pcmtd2, Pcna, Pcnp, Pcnt, Pcnx1, Pcnx2, Pcnx3, Pcnx4, Pcsk7, Pctp, Pcx, Pcyox1, Pcyox1l, Pcyt1a, Pcyt1b, Pcyt2, Pdap1, Pdcd1, Pdcd10, Pdcd11,
Pdcd2, Pdcd2l, Pdcd4, Pdcd5, Pdcd6, Pdcd6ip, Pdcd7, Pdcl, Pdcl3, Pde10a, Pde11a, Pde12, Pde1b, Pde3b, Pde4a, Pde4b, Pde4c, Pde4d, Pde4dip, Pde5a, Pde6a, Pde6d, Pde7a, Pde7b, Pde8a,
Pde8b, Pde9a, Pdf, Pdgfa, Pdgfc, Pdgfra, Pdgfrb, Pdha1, Pdhb, Pdhx, Pdia3, Pdia4, Pdia6, Pdik1l, Pdk1, Pdk2, Pdlim1, Pdlim2, Pdlim4, Pdlim5, Pdlim7, Pdp1, Pdp2, Pdpk1, Pdpr,
Pdrg1, Pds5a, Pds5b, Pdss1, Pdss2, Pdxdc1, Pdxk, Pdxp, Pdzd11, Pdzd2, Pdzd7, Pdzd8, Peak1, Pear1, Pebp1, Pecam1, Pecr, Peds1, Pef1, Peg12, Peli1, Pelo, Pelp1, Pemt, Pepd,
Pepf, Per1, Per2, Per3, Perp, Pes1, Pet100, Pet117, Pex1, Pex10, Pex11a, Pex11b, Pex11g, Pex12, Pex13, Pex14, Pex16, Pex19, Pex26, Pex3, Pex5, Pex6, Pex7, Pfas, Pfdn1,
Pfdn2, Pfdn4, Pfdn5, Pfdn6, Pfkfb1, Pfkfb2, Pfkfb3, Pfkfb4, Pfkl, Pfkm, Pfkp, Pfn1, Pfn2, Pfn4, Pgam1, Pgam2, Pgam5, Pgap1, Pgap2, Pgap3, Pgap6, Pgbd1, Pgbd5, Pgd, Pgghg,
Pggt1b, Pgk1, Pgls, Pglyrp2, Pgm1, Pgm2, Pgm2l1, Pgm3, Pgp, Pgpep1, Pgpep1l, Pgrmc1, Pgrmc2, Pgs1, Phactr1, Phactr2, Phactr4, Phax, Phb1, Phb2, Phc2, Phc3, Pheta1, Pheta2, Phf1,
Phf10, Phf12, Phf13, Phf14, Phf19, Phf20, Phf20l1, Phf21a, Phf21b, Phf23, Phf3, Phf5a, Phf6, Phf7, Phf8, Phgdh, Phip, Phka2, Phkb, Phkg2, Phlda1, Phlda3, Phldb1, Phldb2, Phldb3,
Phlpp1, Phlpp2, Phospho1, Phospho2, Phpt1, Phrf1, Phtf1, Phtf2, Phxr2, Phyh, Phykpl, Pi4k2a, Pi4k2b, Pi4ka, Pi4kb, Pias1, Pias2, Pias3, Pias4, Pibf1, Picalm, Pick1, Pid1, Pidd1, Pierce2,
Piezo1, Pif1, Piga, Pigb, Pigc, Pigf, Pigg, Pigh, Pigk, Pigl, Pigm, Pign, Pigo, Pigp, Pigq, Pigr, Pigs, Pigt, Pigu, Pigv, Pigw, Pigx, Pigyl, Pigz, Pih1d1,
Pih1d2, Pik3ap1, Pik3c2a, Pik3c2b, Pik3c3, Pik3ca, Pik3cb, Pik3cd, Pik3cg, Pik3ip1, Pik3r1, Pik3r2, Pik3r3, Pik3r4, Pik3r5, Pikfyve, Pim2, Pim3, Pimreg, Pin1, Pin4, Pink1, Pinlyp, Pinx1, Pip4k2a,
Pip4k2b, Pip4k2c, Pip4p1, Pip4p2, Pip5k1a, Pip5k1b, Pip5k1c, Pip5kl1, Pira13, Pisd, Pithd1, Pitpna, Pitpnb, Pitpnc1, Pitpnm1, Pitpnm2, Pitrm1, Pitx2, Pitx3, Pja1, Pja2, Pjvk, Pkd1, Pkd1l3, Pkd2l2,
Pkdcc, Pkib, Pkig, Pkm, Pkmyt1, Pkn1, Pkn2, Pkn3, Pknox1, Pknox2, Pkp3, Pkp4, Pla2g12a, Pla2g15, Pla2g1b, Pla2g2c, Pla2g4a, Pla2g4f, Pla2g6, Plaa, Plaat3, Plac8, Plag1, Plagl1, Plagl2,
Plat, Plaur, Plbd2, Plcb2, Plcb3, Plcb4, Plcd3, Plcg1, Plcg2, Plch1, Plcl1, Plcl2, Plcxd1, Plcxd2, Pld1, Pld2, Pld3, Pld4, Plec, Plek, Plekha1, Plekha2, Plekha3, Plekha4, Plekha6,
Plekha8, Plekhb1, Plekhb2, Plekhf1, Plekhf2, Plekhg2, Plekhg3, Plekhg5, Plekhh1, Plekhh3, Plekhj1, Plekhm1, Plekhm2, Plekhm3, Plekho1, Plekho2, Plgrkt, Plin2, Plin3, Plk1, Plk2, Plk3, Plk4, Plk5, Pln,
Plod1, Plod3, Plp2, Plpbp, Plpp1, Plpp2, Plpp3, Plpp5, Plpp6, Plrg1, Pls1, Plscr1, Plscr3, Plxdc2, Plxna4, Plxnb1, Plxnb2, Plxnc1, Plxnd1, Pm20d2, Pmaip1, Pmepa1, Pmf1, Pmis2, Pml,
Pmm1, Pmm2, Pmpca, Pmpcb, Pms1, Pms2, Pmvk, Pnck, Pnisr, Pnkd, Pnkp, Pnma1, Pnma8b, Pnn, Pno1, Pnp, Pnpla2, Pnpla7, Pnpla8, Pnpo, Pnpt1, Pnrc1, Pnrc2, Poc1a, Poc1b,
Poc5, Podnl1, Podxl, Podxl2, Pofut1, Pofut2, Pogk, Poglut1, Pogz, Pola1, Pola2, Polb, Pold1, Pold2, Pold3, Pold4, Poldip2, Poldip3, Pole, Pole2, Pole3, Pole4, Polg, Polg2, Polh,
Poli, Polk, Poll, Polm, Poln, Polq, Polr1a, Polr1b, Polr1c, Polr1d, Polr1e, Polr1f, Polr1g, Polr1h, Polr1has, Polr2a, Polr2b, Polr2c, Polr2d, Polr2e, Polr2f, Polr2g, Polr2h, Polr2i, Polr2j,
Polr2k, Polr2l, Polr2m, Polr3a, Polr3b, Polr3c, Polr3d, Polr3e, Polr3f, Polr3g, Polr3gl, Polr3h, Polr3k, Polrmt, Pom121, Pom121l2, Pomgnt1, Pomk, Pomp, Pomt1, Pon2, Pop1, Pop4, Pop5, Pop7,
Por, Postn, Pot1a, Pot1b, Pou1f1, Pou2af1, Pou2af3, Pou2f1, Pou2f2, Pou5f1, Pou6f1, Ppa1, Ppa2, Ppan, Ppara, Ppard, Ppargc1a, Ppargc1b, Ppat, Ppcdc, Ppcs, Ppdpf, Ppfia1, Ppfia3, Ppfia4,
Ppfibp1, Ppfibp2, Pphln1, Ppia, Ppib, Ppid, Ppie, Ppif, Ppig, Ppih, Ppil1, Ppil2, Ppil3, Ppil4, Ppil6, Ppip5k1, Ppip5k2, Ppm1a, Ppm1b, Ppm1d, Ppm1e, Ppm1f, Ppm1g, Ppm1h, Ppm1k,
Ppm1l, Ppm1m, Ppme1, Ppox, Ppp1ca, Ppp1cb, Ppp1cc, Ppp1r10, Ppp1r11, Ppp1r12a, Ppp1r12b, Ppp1r12c, Ppp1r13l, Ppp1r14a, Ppp1r14b, Ppp1r15a, Ppp1r15b, Ppp1r16a, Ppp1r16b, Ppp1r18, Ppp1r1b, Ppp1r2, Ppp1r21, Ppp1r35, Ppp1r36dn,
Ppp1r37, Ppp1r3e, Ppp1r3f, Ppp1r7, Ppp1r8, Ppp1r9a, Ppp1r9b, Ppp2ca, Ppp2cb, Ppp2r1a, Ppp2r1b, Ppp2r2a, Ppp2r2d, Ppp2r3a, Ppp2r3c, Ppp2r3d, Ppp2r5a, Ppp2r5b, Ppp2r5c, Ppp2r5d, Ppp2r5e, Ppp3ca, Ppp3cb, Ppp3cc, Ppp3r1,
Ppp4c, Ppp4r1, Ppp4r2, Ppp4r3a, Ppp4r3b, Ppp5c, Ppp6c, Ppp6r1, Ppp6r3, Pprc1, Ppt1, Ppt2, Pptc7, Ppwd1, Pqbp1, Pradc1, Praf2, Prag1, Pram1, Pramel12, Prc1, Prcc, Prcp, Prdm1, Prdm11,
Prdm15, Prdm16, Prdm2, Prdm4, Prdm5, Prdm9, Prdx1, Prdx2, Prdx3, Prdx4, Prdx5, Prdx6, Preb, Prelid1, Prelid2, Prelid3a, Prelid3b, Prep, Prepl, Prex1, Prex2, Prf1, Prg3, Prg4, Prickle1,
Prickle4, Prim1, Prim2, Primpol, Prkaa1, Prkab1, Prkab2, Prkaca, Prkacb, Prkag1, Prkag2, Prkar1a, Prkar1b, Prkar2a, Prkar2b, Prkca, Prkcb, Prkcd, Prkce, Prkch, Prkci, Prkcq, Prkcsh, Prkcz, Prkd2,
Prkd3, Prkdc, Prkg1, Prkn, Prkra, Prkrip1, Prkx, Prl5a1, Prl7d1, Prlr, Prm1, Prm2, Prmt2, Prmt3, Prmt5, Prmt6, Prmt7, Prmt9, Prn, Prnd, Prnp, Prob1, Prodh, Prodh2, Prorp,
Prorsd1, Proser1, Proser3, Prpf18, Prpf19, Prpf3, Prpf31, Prpf38a, Prpf38b, Prpf39, Prpf4, Prpf40a, Prpf40b, Prpf4b, Prpf6, Prpf8, Prps1, Prps1l3, Prps2, Prpsap1, Prpsap2, Prr11, Prr12, Prr13, Prr14,
Prr14l, Prr29, Prr3, Prr7, Prrc1, Prrc2a, Prrc2b, Prrc2c, Prrg1, Prrg2, Prrg4, Prrt1, Prrt2, Prss16, Prss2, Prss32, Prss36, Prss43, Prss57, Prtg, Prune1, Prx, Prxl2a, Prxl2b, Psap,
Psat1, Psd3, Psd4, Psen1, Psen2, Psenen, Psg16, Psip1, Pskh1, Psma1, Psma2, Psma3, Psma4, Psma5, Psma6, Psma7, Psmb1, Psmb10, Psmb2, Psmb3, Psmb4, Psmb5, Psmb6, Psmb7, Psmb8,
Psmb9, Psmc1, Psmc2, Psmc3, Psmc3ip, Psmc4, Psmc5, Psmc6, Psmd1, Psmd10, Psmd11, Psmd12, Psmd13, Psmd14, Psmd2, Psmd3, Psmd4, Psmd5, Psmd6, Psmd7, Psmd8, Psmd9, Psme1, Psme2, Psme3,
Psme3ip1, Psme4, Psmf1, Psmg1, Psmg2, Psmg3, Psmg4, Pspc1, Psph, Pstk, Pstpip1, Ptbp1, Ptbp2, Ptbp3, Ptcd1, Ptcd2, Ptcd3, Ptch1, Ptcra, Ptdss2, Pten, Pter, Ptger4, Ptges, Ptges2,
Ptges3, Ptges3l, Ptgfrn, Ptgr1, Ptgr2, Ptgr3, Ptk2, Ptk2b, Ptk7, Ptma, Ptms, Ptov1, Ptp4a1, Ptp4a2, Ptp4a3, Ptpa, Ptpdc1, Ptpn1, Ptpn11, Ptpn12, Ptpn14, Ptpn18, Ptpn2, Ptpn21, Ptpn22,
Ptpn23, Ptpn3, Ptpn4, Ptpn6, Ptpn7, Ptpn9, Ptpra, Ptprc, Ptprcap, Ptprf, Ptprn2, Ptpro, Ptprs, Ptpru, Ptrh1, Ptrh2, Ptrhd1, Pts, Pttg1, Pttg1ip, Puf60, Pum1, Pum2, Pum3, Pura,
Purb, Purg, Pus1, Pus10, Pus3, Pus7, Pus7l, Pusl1, Pvr, Pwp1, Pwp2, Pwwp2a, Pwwp2b, Pwwp3a, Pxk, Pxmp2, Pxmp4, Pxn, Pxylp1, Pycard, Pycr2, Pycr3, Pygb, Pygl, Pygm,
Pygo2, Pym1, Pyroxd1, Pyurf, Pzp2, Qars1, Qdpr, Qki, Qng1, Qpctl, Qprt, Qrfp, Qrich1, Qrsl1, Qser1, Qsox1, Qsox2, Qtgal, Qtman, Qtrt1, Qtrt2, R3hcc1, R3hcc1l, R3hdm1, R3hdm2,
R3hdm4, Rab10, Rab11a, Rab11b, Rab11fip1, Rab11fip2, Rab11fip3, Rab11fip4, Rab11fip5, Rab12, Rab13, Rab14, Rab18, Rab19, Rab1a, Rab1b, Rab21, Rab22a, Rab23, Rab24, Rab25, Rab26, Rab27a, Rab28, Rab29,
Rab2a, Rab2b, Rab30, Rab32, Rab33b, Rab34, Rab35, Rab36, Rab37, Rab3a, Rab3d, Rab3gap1, Rab3gap2, Rab3il1, Rab3ip, Rab40c, Rab43, Rab44, Rab4a, Rab4b, Rab5a, Rab5b, Rab5c, Rab5if, Rab6a,
Rab6b, Rab7, Rab8a, Rab8b, Rab9, Rabac1, Rabep1, Rabep2, Rabepk, Rabgap1, Rabgap1l, Rabgef1, Rabggta, Rabggtb, Rabif, Rabl2, Rabl3, Rabl6, Rac1, Rac2, Rac3, Racgap1, Rack1, Rad1, Rad17,
Rad18, Rad21, Rad21l, Rad23a, Rad23b, Rad50, Rad51, Rad51ap1, Rad51b, Rad51c, Rad51d, Rad52, Rad54b, Rad54l, Rad54l2, Rad9a, Rad9b, Rae1, Raet1e, Raf1, Rag1, Rag2, Rai1, Rala, Ralb,
Ralbp1, Ralgapa1, Ralgapa2, Ralgapb, Ralgds, Ralgps1, Ralgps2, Raly, Ramac, Ramacl, Ramp1, Ran, Ranbp1, Ranbp10, Ranbp2, Ranbp3, Ranbp6, Ranbp9, Rangap1, Rangrf, Rap1a, Rap1b, Rap1gap, Rap1gds1, Rap2a,
Rap2c, Rapgef1, Rapgef2, Rapgef3, Rapgef5, Rapgef6, Rapgefl1, Raph1, Rapsn, Rara, Rarg, Rars1, Rars2, Rasa1, Rasa2, Rasa3, Rasa4, Rasal1, Rasal2, Rasal3, Rasd1, Rasd2, Rasgrf2, Rasgrp1, Rasgrp2,
Rasgrp4, Rasl10a, Rasl11b, Rasl2-9, Rassf1, Rassf2, Rassf3, Rassf4, Rassf5, Rassf7, Rassf8, Raver1, Raver2, Rb1, Rb1cc1, Rbak, Rbbp4, Rbbp5, Rbbp6, Rbbp7, Rbbp8, Rbck1, Rbfa, Rbfox3, Rbis,
Rbks, Rbl1, Rbl2, Rbm10, Rbm12, Rbm12b1, Rbm12b2, Rbm14, Rbm15, Rbm15b, Rbm17, Rbm19, Rbm20, Rbm22, Rbm25, Rbm26, Rbm27, Rbm28, Rbm3, Rbm33, Rbm34, Rbm38, Rbm39, Rbm4, Rbm41,
Rbm42, Rbm43, Rbm44, Rbm45, Rbm47, Rbm48, Rbm4b, Rbm5, Rbm6, Rbm7, Rbm8a, Rbms1, Rbms2, Rbmx, Rbmx2, Rbmxl1, Rbp7, Rbpj, Rbpms, Rbpms2, Rbsn, Rbx1, Rc3h1, Rc3h2, Rcan1,
Rcan3, Rcbtb1, Rcbtb2, Rcc1, Rcc1l, Rcc2, Rccd1, Rce1, Rchy1, Rcl1, Rcn1, Rcn2, Rcor1, Rcor2, Rcor3, Rcsd1, Rdh10, Rdh11, Rdh13, Rdh14, Rdh5, Rdm1, Rdx, Reck, Recql,
Recql4, Recql5, Reep2, Reep3, Reep4, Reep5, Rela, Relb, Relch, Rell1, Rell2, Relt, Rep15, Repin1, Reps1, Rer1, Rere, Resf1, Rest, Retreg1, Retreg2, Retreg3, Retsat, Rev1, Rev3l,
Rex1bd, Rexo1, Rexo2, Rexo4, Rexo5, Rfc1, Rfc2, Rfc3, Rfc4, Rfc5, Rfesd, Rffl, Rfk, Rflnb, Rfng, Rft1, Rftn1, Rfwd3, Rfx1, Rfx2, Rfx3, Rfx5, Rfx7, Rfxank, Rfxap,
Rgcc, Rgl1, Rgl2, Rgmb, Rgp1, Rgs1, Rgs10, Rgs12, Rgs14, Rgs18, Rgs19, Rgs2, Rgs20, Rgs3, Rgs7bp, Rgs9, Rgs9bp, Rhbdd1, Rhbdd2, Rhbdd3, Rhbdl3, Rhd, Rheb, Rhebl1, Rhno1,
Rhoa, Rhob, Rhobtb1, Rhobtb2, Rhobtb3, Rhof, Rhog, Rhoh, Rhoq, Rhot1, Rhot2, Rhov, Rhpn2, Ribc1, Ric1, Ric8a, Ric8b, Rictor, Rida, Rif1, Rigi, Rilp, Rilpl2, Rimbp3, Rimkla,
Rims3, Rin3, Ring1, Rinl, Rint1, Riok2, Riok3, Riox1, Riox2, Ripk1, Ripk2, Ripk3, Ripor1, Ripor2, Ripor3, Ripply3, Rit1, Rita1, Rlf, Rlim, Rmc1, Rmdn1, Rmdn3, Rmi1, Rmi2,
Rmnd1, Rmnd5a, Rmnd5b, Rmp64, Rnase12, Rnase4, Rnase6, Rnaseh1, Rnaseh2a, Rnaseh2b, Rnaseh2c, Rnasek, Rnasel, Rnd2, Rnd3, Rnf10, Rnf103, Rnf11, Rnf111, Rnf113a1, Rnf113a2, Rnf114, Rnf115, Rnf121, Rnf122,
Rnf123, Rnf126, Rnf128, Rnf13, Rnf130, Rnf135, Rnf139, Rnf14, Rnf141, Rnf144a, Rnf144b, Rnf145, Rnf146, Rnf149, Rnf150, Rnf157, Rnf166, Rnf167, Rnf168, Rnf169, Rnf170, Rnf181, Rnf182, Rnf185, Rnf187,
Rnf19a, Rnf19b, Rnf2, Rnf20, Rnf208, Rnf213, Rnf214, Rnf215, Rnf216, Rnf220, Rnf227, Rnf24, Rnf25, Rnf26, Rnf31, Rnf34, Rnf38, Rnf39, Rnf4, Rnf40, Rnf41, Rnf43, Rnf44, Rnf5, Rnf6,
Rnf7, Rnf7l, Rnf8, Rnft1, Rnft2, Rngtt, Rnh1, Rnls, Rnmt, Rnpc3, Rnpep, Rnpepl1, Rnps1, Ro60, Robo3, Rock1, Rock2, Rogdi, Rom1, Romo1, Ropn1l, Rora, Rorc, Rp2, Rp9,
Rpa1, Rpain, Rpap1, Rpap2, Rpap3, Rpe, Rpf1, Rpf2, Rpgr, Rpgrip1, Rpgrip1l, Rph3a, Rpia, Rpl10, Rpl10a, Rpl11, Rpl12, Rpl13, Rpl13a, Rpl15, Rpl17, Rpl18, Rpl18a, Rpl19, Rpl21,
Rpl22, Rpl22l1, Rpl23, Rpl23a, Rpl24, Rpl26, Rpl27, Rpl27a, Rpl28, Rpl29, Rpl3, Rpl30, Rpl31, Rpl32, Rpl34, Rpl35, Rpl35a, Rpl36, Rpl36a, Rpl37, Rpl37a, Rpl38, Rpl39, Rpl4, Rpl41,
Rpl5, Rpl6, Rpl7, Rpl7a, Rpl7l1, Rpl8, Rpl9, Rpl9-ps6, Rplp0, Rplp1, Rplp2, Rpn1, Rpn2, Rpp14, Rpp21, Rpp25l, Rpp30, Rpp38, Rprd1a, Rprd1b, Rprd2, Rps10, Rps11, Rps12, Rps13,
Rps14, Rps15, Rps15a, Rps16, Rps17, Rps18, Rps19, Rps19bp1, Rps2, Rps20, Rps21, Rps23, Rps24, Rps25, Rps26, Rps27, Rps27a, Rps27l, Rps28, Rps29, Rps3, Rps3a1, Rps4x, Rps5, Rps6,
Rps6ka1, Rps6ka2, Rps6ka3, Rps6ka4, Rps6ka5, Rps6kb1, Rps6kb2, Rps6kc1, Rps6kl1, Rps7, Rps8, Rps9, Rpsa, Rptor, Rpusd1, Rpusd2, Rpusd3, Rpusd4, Rrad, Rraga, Rragb, Rragc, Rragd, Rras, Rras2,
Rrbp1, Rreb1, Rrh, Rrm1, Rrm2, Rrm2b, Rrn3, Rrp1, Rrp12, Rrp15, Rrp1b, Rrp36, Rrp7a, Rrp8, Rrp9, Rrs1, Rsad1, Rsad2, Rsbn1, Rsbn1l, Rsf1, Rsl1, Rsl1d1, Rsl24d1, Rsph3a,
Rsph3b, Rspry1, Rsrc1, Rsrc2, Rsrp1, Rsu1, Rtca, Rtcb, Rtel1, Rtf1, Rtf2, Rtkn2, Rtl3, Rtl6, Rtl8b, Rtl8c, Rtl9, Rtn2, Rtn3, Rtn4, Rtn4ip1, Rtn4r, Rtn4rl1, Rtp4, Rtraf,
Rubcn, Rubcnl, Rufy1, Rufy2, Rufy3, Rufy4, Rundc1, Rundc3b, Runx2, Runx3, Rusc1, Rusc2, Rusf1, Ruvbl1, Ruvbl2, Rwdd1, Rwdd2a, Rwdd2b, Rwdd3, Rwdd4a, Rxfp1, Rxfp3, Rxra, Rxrb, Rxylt1,
S100a1, S100a10, S100a2, S100a3, S100a6, S100b, S100pbp, S1pr1, S1pr2, S1pr4, Saal1, Sac3d1, Sack1d, Sack1g, Sack1h, Sacm1l, Sacs, Sae1, Safb, Safb2, Sag, Sall2, Sall3, Samd1, Samd10,
Samd11, Samd13, Samd15, Samd4, Samd7, Samd8, Samd9l, Samhd1, Samm50, Samsn1, Samtor, Sanbr, Sap25, Sap30, Sap30bp, Sap30l, Sapcd1, Sapcd2, Sar1a, Sar1b, Saraf, Sardh, Sarm1, Sarnp, Sars1,
Sars2, Sart1, Sart3, Sash1, Sash3, Sass6, Sat1, Satb1, Sav1, Saxo2, Saxo6, Saysd1, Sbds, Sbf1, Sbf2, Sbk1, Sbk2, Sbno1, Sbno2, Sc5d, Scaf1, Scaf11, Scaf4, Scaf8, Scai,
Scamp2, Scamp3, Scamp4, Scamp5, Scand1, Scap, Scarb1, Scarb2, Scart2, Sccpdh, Scd4, Scfd1, Scfd2, Scg2, Scg3, Scg5, Scgb1c1, Scin, Sclt1, Scly, Scmh1, Scml4, Scn1a, Scn1b, Scn2a,
Scn2b, Scn3a, Scn4a, Scn4b, Scn5a, Scn8a, Scnm1, Scnn1g, Sco1, Sco2, Scoc, Scp2, Scpep1, Scrib, Scrn2, Scube3, Scyl1, Scyl2, Scyl3, Sdad1, Sdc1, Sdc3, Sdc4, Sdcbp, Sdcbp2,
Sdccag8, Sde2, Sdf2l1, Sdf4, Sdha, Sdhaf1, Sdhaf2, Sdhaf3, Sdhaf4, Sdhb, Sdhc, Sdhd, Sdk1, Sdk2, Sdr39u1, Sdr42e1, Sec11a, Sec11c, Sec13, Sec14l1, Sec14l2, Sec16a, Sec22a, Sec22b, Sec22c,
Sec23a, Sec23b, Sec23ip, Sec24a, Sec24b, Sec24c, Sec24d, Sec31a, Sec61a1, Sec61a2, Sec61b, Sec61g, Sec62, Sec63, Secisbp2, Secisbp2l, Seh1l, Sel1l, Sele, Selenbp2, Selenof, Selenoh, Selenoi, Selenok, Selenom,
Selenon, Selenoo, Selenop, Selenos, Selenot, Selenow, Sell, Selplg, Sem1, Sema3b, Sema3e, Sema3f, Sema4a, Sema4b, Sema4c, Sema4d, Sema6b, Sema6c, Senp1, Senp2, Senp3, Senp5, Senp6, Senp7, Senp8,
Sephs1, Sephs2, Sepsecs, Septin1, Septin10, Septin11, Septin2, Septin4, Septin6, Septin7, Septin8, Septin9, Serac1, Serbp1, Serf1, Serf2, Sergef, Serhl, Serinc1, Serinc3, Serinc4, Serinc5, Serp1, Serp2, Serpinb12,
Serpinb1a, Serpinb5, Serpinb6a, Serpinb6b, Serpinb7, Serpinb9, Serpine2, Serpinf1, Serpini1, Serpini2, Sertad1, Sertad2, Sertad3, Sertad4, Sesn1, Sesn2, Sesn3, Sestd1, Set, Setbp1, Setd1a, Setd1b, Setd2, Setd3, Setd5,
Setd6, Setd7, Setdb2, Setmar, Setx, Sez6, Sez6l2, Sf1, Sf3a1, Sf3a2, Sf3a3, Sf3b1, Sf3b2, Sf3b3, Sf3b4, Sf3b6, Sfmbt1, Sfmbt2, Sfpq, Sfr1, Sfswap, Sft2d1, Sft2d2, Sfxn1, Sfxn2,
Sfxn3, Sfxn4, Sfxn5, Sgcb, Sgce, Sgf29, Sgip1, Sgk1, Sgk3, Sgms1, Sgo1, Sgo2, Sgpl1, Sgpp1, Sgsh, Sgsm2, Sgsm3, Sgta, Sgtb, Sh2b1, Sh2b2, Sh2b3, Sh2d1a, Sh2d1b1, Sh2d2a,
Sh2d3c, Sh2d5, Sh2d6, Sh3bgr, Sh3bgrl, Sh3bgrl3, Sh3bp1, Sh3bp2, Sh3bp4, Sh3bp5, Sh3bp5l, Sh3gl1, Sh3gl3, Sh3glb1, Sh3glb2, Sh3kbp1, Sh3pxd2a, Sh3rf1, Sh3tc1, Sh3yl1, Shank3, Sharpin, Shb, Shc1, Shc4,
Shcbp1, Shf, Shfl, Shisa3, Shisa5, Shisa7, Shkbp1, Shld1, Shld2, Shmt1, Shmt2, Shoc2, Shox2, Shpk, Shprh, Shq1, Siae, Siah1a, Siah1b, Siah2, Siah3, Sidt1, Sidt2, Siglec5, Siglece,
Siglech, Sigmar1, Sik1, Sik2, Sik3, Sike1, Sil1, Simc1, Sin3a, Sin3b, Sinhcaf, Sipa1, Sipa1l1, Sipa1l3, Sir2l1, Siral2, Sirt1, Sirt2, Sirt3, Sirt4, Sirt6, Sirt7, Sis, Sit1, Siva1,
Six1, Six5, Ska1, Ska2, Ska3, Skap1, Skap2, Ski, Skic2, Skic3, Skic8, Skil, Skp1, Skp2, Sla, Sla2, Slain1, Slain2, Slamf1, Slamf6, Slamf7, Slamf8, Slamf9, Slbp, Slc10a3
